# sleep disorder

Organism: Homo sapiens
Source: Rat Genome Database disease ontology annotations
Evidence codes: EXP inferred from experiment; IAGP association of genotype and phenotype; ISO sequence orthology; ISS sequence or structural similarity

A disease of mental health that involves disruption of sleep patterns.

Genes annotated directly (101):
- ABCC9 (ATP binding cassette subfamily C member 9): IAGP from ClinVar PMID:22608503
- ACTB (actin beta): IAGP from ClinVar PMID:12325076
- ACTL6A (actin like 6A): IAGP from ClinVar PMID:25741868
- ALG1 (ALG1 chitobiosyldiphosphodolichol beta-mannosyltransferase): IAGP from ClinVar PMID:25741868
- ALMS1 (ALMS1 centrosome and basal body associated protein): IAGP from ClinVar PMID:17594715
- ANKRD11 (ankyrin repeat domain 11): IAGP from ClinVar; IAGP from ClinVar PMID:25741868
- ASXL3 (ASXL transcriptional regulator 3): IAGP from ClinVar; IAGP from ClinVar PMID:32581362
- ATRX (ATRX chromatin remodeler): IAGP from ClinVar PMID:23352163
- BCL11B (BCL11 transcription factor B): IAGP from ClinVar PMID:25741868
- BHLHE41 (basic helix-loop-helix family member e41): EXP from CTD
- BRAF (B-Raf proto-oncogene, serine/threonine kinase): IAGP from ClinVar PMID:17551924; IAGP from ClinVar PMID:25741868
- CACNA1A (calcium voltage-gated channel subunit alpha1 A): IAGP from ClinVar PMID:26467025
- CACNA1E (calcium voltage-gated channel subunit alpha1 E): IAGP from ClinVar PMID:30343943
- CACNA1I (calcium voltage-gated channel subunit alpha1 I): IAGP from ClinVar PMID:25741868
- CAMK2A (calcium/calmodulin dependent protein kinase II alpha): IAGP from ClinVar PMID:25741868
- CCDC88C (coiled-coil and HOOK domain protein 88C): IAGP from ClinVar PMID:25741868
- CDK13 (cyclin dependent kinase 13): IAGP from ClinVar PMID:25741868
- CHRNA4 (cholinergic receptor nicotinic alpha 4 subunit): EXP from CTD PMID:16339034
- CHRNB2 (cholinergic receptor nicotinic beta 2 subunit): EXP from CTD PMID:12228730; IAGP from ClinVar PMID:28492532
- CLCN4 (Cl-/H+ antiporter 4): IAGP from ClinVar PMID:25741868
- CLOCK (clock circadian regulator): ISS from MouseDO
- CPAP (centrosome assembly and centriole elongation protein): IAGP from ClinVar PMID:15793586
- CPLANE1 (ciliogenesis and planar polarity effector complex subunit 1): IAGP from ClinVar PMID:25741868
- CPT2 (carnitine palmitoyltransferase 2): IAGP from ClinVar PMID:12673791
- CTNNB1 (catenin beta 1): IAGP from ClinVar; IAGP from ClinVar PMID:25741868
- CUL4B (cullin 4B): IAGP from ClinVar PMID:25741868
- CYFIP2 (cytoplasmic FMR1 interacting protein 2): IAGP from ClinVar PMID:21107423
- DEAF1 (DEAF1 transcription factor): IAGP from ClinVar PMID:25741868
- DHX30 (DExH-box helicase 30): IAGP from ClinVar PMID:28327206
- DPAGT1 (dolichyl-phosphate N-acetylglucosaminephosphotransferase 1): IAGP from ClinVar PMID:22742743; IAGP from ClinVar PMID:25741868
- DPF2 (double PHD fingers 2): IAGP from ClinVar PMID:25741868
- DYNC1H1 (dynein cytoplasmic 1 heavy chain 1): IAGP from ClinVar PMID:28492532
- DYNC2I1 (dynein 2 intermediate chain 1): IAGP from ClinVar PMID:25741868
- DYRK1A (dual specificity tyrosine phosphorylation regulated kinase 1A): IAGP from ClinVar PMID:17576681
- EIF2B5 (eukaryotic translation initiation factor 2B subunit epsilon): IAGP from ClinVar PMID:12707859
- FOXG1 (forkhead box G1): IAGP from ClinVar PMID:19578037
- FOXP1 (forkhead box P1): IAGP from ClinVar PMID:25741868; IAGP from ClinVar PMID:28492532
- FUS (FUS DNA/RNA binding protein): IAGP from ClinVar PMID:19251627
- GABRB3 (gamma-aminobutyric acid type A receptor subunit beta3): IAGP from ClinVar PMID:23934111
- GCK (glucokinase): IAGP from ClinVar PMID:19790256
- GFAP (glial fibrillary acidic protein): IAGP from ClinVar PMID:11138011
- GHRH (growth hormone releasing hormone): ISO PMID:16859658
- GHRHR (growth hormone releasing hormone receptor): ISO PMID:12161265
- GLS (glutaminase): IAGP from ClinVar PMID:25741868
- GNB2 (G protein subunit beta 2): IAGP from ClinVar PMID:25741868
- GRIN2B (glutamate ionotropic receptor NMDA type subunit 2B): IAGP from ClinVar PMID:25741868
- GRIN2D (glutamate ionotropic receptor NMDA type subunit 2D): IAGP from ClinVar PMID:25741868
- HTR7 (5-hydroxytryptamine receptor 7): EXP from CTD PMID:21859099
- IL1B (interleukin 1 beta): EXP from CTD PMID:17520785
- KCNA3 (potassium voltage-gated channel subfamily A member 3): IAGP from ClinVar PMID:25741868
- KCNMA1 (potassium calcium-activated channel subfamily M alpha 1): IAGP from ClinVar PMID:25741868
- KDM5C (lysine demethylase 5C): IAGP from ClinVar PMID:25741868
- KIF4A (kinesin family member 4A): IAGP from ClinVar PMID:25741868
- LMBRD2 (LMBR1 domain containing 2): IAGP from ClinVar PMID:25741868
- MAST3 (microtubule associated serine/threonine kinase 3): IAGP from ClinVar PMID:25741868
- MBD5 (methyl-CpG binding domain protein 5): IAGP from ClinVar PMID:25741868
- MECP2 (methyl-CpG binding protein 2): IAGP from ClinVar PMID:11007980; IAGP from ClinVar PMID:25741868
- MED12 (mediator complex subunit 12): IAGP from ClinVar PMID:25741868
- MED13L (mediator complex subunit 13L): IAGP from ClinVar PMID:25741868
- MKS1 (MKS transition zone complex subunit 1): IAGP from ClinVar PMID:16415886
- MPO (myeloperoxidase): IAGP from ClinVar PMID:15108282
- MTFMT (mitochondrial methionyl-tRNA formyltransferase): IAGP from ClinVar PMID:21907147
- MYT1L (myelin transcription factor 1 like): IAGP from ClinVar PMID:25741868
- NAA10 (N-alpha-acetyltransferase 10, NatA catalytic subunit): IAGP from ClinVar PMID:25741868
- NAGLU (N-acetyl-alpha-glucosaminidase): IAGP from ClinVar PMID:16151907
- NALCN (sodium leak channel, non-selective): IAGP from ClinVar PMID:25683120
- NEXMIF (neurite extension and migration factor): IAGP from ClinVar PMID:25741868; IAGP from ClinVar PMID:28492532
- PAH (phenylalanine hydroxylase): IAGP from ClinVar PMID:10479481
- PIGN (phosphatidylinositol glycan anchor biosynthesis class N): IAGP from ClinVar PMID:24253414
- PIGQ (phosphatidylinositol glycan anchor biosynthesis class Q): IAGP from ClinVar PMID:16199547
- PIK3CA (phosphatidylinositol-4,5-bisphosphate 3-kinase catalytic subunit alpha): IAGP from ClinVar PMID:15930273
- PLA2G6 (phospholipase A2 group VI): IAGP from ClinVar PMID:19138334
- PNPLA6 (patatin like domain 6, lysophospholipase): IAGP from ClinVar PMID:25741868
- POLE (DNA polymerase epsilon, catalytic subunit): IAGP from ClinVar PMID:28492532
- POMC (proopiomelanocortin): EXP from CTD PMID:18464280
- PPP2R5D (protein phosphatase 2 regulatory subunit B'delta): IAGP from ClinVar PMID:25741868
- PPT1 (palmitoyl-protein thioesterase 1): IAGP from ClinVar PMID:10191107; IAGP from ClinVar PMID:10191109
- RAB5C (RAB5C, member RAS oncogene family): IAGP from ClinVar PMID:25741868
- RAD21 (RAD21 cohesin complex component): IAGP from ClinVar PMID:25741868
- RAI1 (retinoic acid induced 1): IAGP from ClinVar PMID:25741868
- RIT1 (Ras like without CAAX 1): IAGP from ClinVar PMID:25741868
- RNASEH2B (ribonuclease H2 subunit B): IAGP from ClinVar PMID:16845400
- RPS6KA3 (ribosomal protein S6 kinase A3): IAGP from ClinVar PMID:25741868
- RTN4IP1 (reticulon 4 interacting protein 1): IAGP from ClinVar PMID:28492532
- SAMD9L (sterile alpha motif domain containing 9 like): IAGP from ClinVar PMID:25741868
- SCN2A (sodium voltage-gated channel alpha subunit 2): IAGP from ClinVar PMID:23708187; IAGP from ClinVar PMID:25741868
- SCN3A (sodium voltage-gated channel alpha subunit 3): IAGP from ClinVar PMID:25741868
- SCN8A (sodium voltage-gated channel alpha subunit 8): IAGP from ClinVar PMID:25741868
- SLC6A3 (solute carrier family 6 member 3): EXP from CTD PMID:24403155
- SLC9A6 (solute carrier family 9 member A6): IAGP from ClinVar PMID:25741868
- SMPD4 (sphingomyelin phosphodiesterase 4): IAGP from ClinVar PMID:25741868
- SRGAP3 (SLIT-ROBO Rho GTPase activating protein 3): IAGP from ClinVar PMID:25741868
- STXBP1 (syntaxin binding protein 1): IAGP from ClinVar PMID:23708187; IAGP from ClinVar PMID:25741868
- SZT2 (SZT2 subunit of KICSTOR complex): IAGP from ClinVar PMID:25741868
- TARDBP (TAR DNA binding protein): IAGP from ClinVar PMID:18309045
- TRIO (trio Rho guanine nucleotide exchange factor): IAGP from ClinVar PMID:25741868
- TUSC3 (tumor suppressor candidate 3): IAGP from ClinVar PMID:28492532
- UGP2 (UDP-glucose pyrophosphorylase 2): IAGP from ClinVar PMID:25741868
- USH2A (usherin): IAGP from ClinVar PMID:10729113; IAGP from ClinVar PMID:24944099
- WAC (WW domain containing adaptor with coiled-coil): IAGP from ClinVar PMID:25741868
- WDR45 (WD repeat domain 45): IAGP from ClinVar PMID:23176820

Genes annotated directly: IAGP from ClinVar (12):
ABCA4, ZBTB20, BRPF1, SPAST, CTNND2, SAMD9, SLC17A5, CHAMP1, ADNP, CTCF, CHD7, CSNK2A1

Further genes annotated to more specific terms (285):
AANAT, ABCB1, ACE, ADAR, ADIPOQ, ADORA1, ADORA2A, ADRB1, AFF3, AFG2B, AGO2, AGTPBP1, ALX4, ANK3, APOE, APP, ARHGEF9, ARID1A, ARID1B, ARMC9, ARV1, ARVCF, ASPM, ASXL2, ATN1,
ATXN3, BACE1, BAZ2B, BCHE, BDNF, BHLHE40, BICD2, BMP7, BRSK2, BRWD3, BTBD9, CAMK2B, CAMK2D, CAMTA1, CBS, CCL2, CCL5, CD40LG, CHD2, CHD4, CHD8, CHKB, CHRNA2, CHRNA3, CNP,
COL2A1, COL4A1, COL6A1, COX20, CP, CPT1B, CREBBP, CRH, CRP, CRY1, CSNK1D, CST3, CTLA4, CTSA, CTSH, CTSK, CTSS, CTTN, CXCL6, CYBA, CYP27A1, CYSLTR1, CYSLTR2, DDC, DDX3X,
DENND5B, DLAT, DNMT1, DRD1, DRD3, DSCAM, EDN1, EDN3, EDNRA, EEF2, EHMT1, EIF2S3, EIF3G, EIF5A, ELN, F11, FGFR3, FLVCR1, GABRR3, GATA4, GC, GCH1, GDNF, GHRL, GHSR,
GJB4, GLI2, GNAS, GNPTAB, GRIN2A, GSR, GTF2I, HBB, HCRT, HCRTR2, HECW2, HGSNAT, HLA-DPB1, HLA-DQA1, HLA-DQB1, HLA-DRB1, HMOX1, HNF1A, HNMT, HP, HTR2A, HTR2C, ICAM1, IDS, IL10,
IL18, IL33, IL33R, IL6, IL6R, INO80, INS, ITPR1, JPH3, KAT5, KCNA1, KCNQ3, KDM5B, KIF5B, KIF7, KMT2A, KMT2C, LAS1L, LBX1, LDLR, LEP, LEPR, LGI1, LINS1, LMX1B,
LTC4S, MAGEL2, MAP2K4, MAP4, MAPT, MEGF10, MEIS1, METTL23, MICAL1, MIR146A, MIR223, MMP9, MOG, MT-ND5, MTMR8, MTOR, MUC1, MYO1H, MYORG, NAMPT, NAV3, NEFL, NF1, NFIL3, NGB,
NGF, NOS2, NOS3, NOTCH2, NPC1, NPSR1, NPY, NR3C1, NRG1, NRGN, NRP2, NSD1, NTRK1, NUBPL, P2RY11, PDGFB, PENK, PER2, PER3, PHIP, PHOX2B, PLA2G7, PLXND1, POC1A, POLR3A,
PPARGC1A, PPP2R5C, PRNP, PRR12, PSAT1, PTCH1, PTGS1, PTGS2, PTPRD, PTX3, PUF60, PURA, QARS1, QRICH1, RELA, RELN, RET, RFT1, RHOBTB2, RORC, RUSC2, S100B, SATB2, SBDS, SCN10A,
SCN5A, SDHD, SELENON, SERPINE1, SFTPB, SHANK3, SLC11A2, SLC12A2, SLC25A42, SLC2A10, SLC30A9, SLC35A2, SLC6A4, SLC9A3, SMC1A, SOCS2, SPOP, SPTLC1, SRCAP, STAT1, STX1B, SURF1, TAC1, TACR1, TBCD,
TBP, TBX1, TF, TGFB2, TIMELESS, TLX3, TMEM208, TNF, TNFRSF1A, TPH2, TRA, TRA2B, TRAPPC4, TRH, TRRAP, TSC2, TTN, TUBB2A, TUBB4A, UNC80, UTP20, VARS2, VCP, VDR, VPS13D,
WDR20, WDR26, WDR44, WNK3, YPEL3, ZBTB18, ZBTB47, ZFX, ZNF292, ZSWIM6

Identifier: DOID:535
Synonyms: long sleeper syndrome; non-organic sleep disorder; sleep disorders; Sleep Related Neurogenic Tachypnea; Sleep Wake Disorder; sleep wake disorders
Parent terms: is a disease of mental health; is a Neurologic Manifestations
Child terms with annotated genes: advanced sleep phase syndrome (9); familial temporal lobe epilepsy 1 (4); bruxism (17); NEURODEVELOPMENTAL DISORDER WITH DYSMORPHIC FACIES, SLEEP DISTURBANCE, AND BRAIN ABNORMALITIES (1); Dyssomnias (299); Parasomnias (25); Short Sleep (3)
